Gene list: Insulin Pathway
Species: Homo sapiens
Database: Harmonizome dataset PID Pathways
Link: http://public.ndexbio.org/#/network/073b9f25-6194-11e5-8ac5-06603eb7f303
Set type: pathway
Association: protein-pathway associations from curated pathways
Measurement: association by literature curation

Genes (43):
AKT1 AKT2 CAV1 CBL DOK1 EIF4EBP1 EXOC1 EXOC2 EXOC3 EXOC4 EXOC5 EXOC6 EXOC7 F2RL2 FOXO3 GRB10 GRB14 GRB2 HRAS INS INSR IRS1 NCK1 NCK2 PARD6A
PDPK1 PIK3CA PIK3R1 PRKCI PRKCZ PTPN1 PTPN11 PTPRA RAPGEF1 RASA1 RHOQ RPS6KB1 SGK1 SH2B2 SHC1 SORBS1 SOS1 TRIP10
